Organism: Candida tropicalis MYA-3404
Source: Gene Ontology annotations
Aspect: molecular function
Evidence codes: IEA electronic annotation

Genes annotated directly (1):
- CTRG_02870 (uncharacterized protein): enables, IEA

GO term: guanidinobutyrase activity
Catalysis of the reaction: 4-guanidinobutanoate + H2O = 4-aminobutanoate + urea.
Identifier: GO:0047971
Parent terms: is a hydrolase activity, acting on carbon-nitrogen (but not peptide) bonds, in linear amidines
